increased RNA level during cellular response to phosphate starvation
Schizosaccharomyces pombe, PomBase single-locus phenotype annotations

A cell phenotype observed in the vegetative growth phase of the life cycle in which the amount of RNA measured in a cell during a cellular response to phosphate starvation is higher than normal. Total RNA or a specific RNA may be affected.

Identifier: FYPO:0006270
Synonyms: increased RNA level during cellular response to phosphate depletion; increased RNA level during cellular response to phosphate deprivation; increased RNA level during cellular response to phosphate starvation during vegetative growth; increased RNA level during phosphate starvation; increased transcript level during cellular response to phosphate starvation
Parent terms: is a increased RNA level during vegetative growth; is a altered RNA level during cellular response to phosphate starvation

Genes whose perturbation gives this phenotype (3):
- csk1 (cyclin-dependent kinase-activating kinase Csk1): csk1delta (deletion, transcript expression level) PMID:23231582
- rrp6 (exosome 3'-5' exoribonuclease subunit Rrp6): rrp6delta (deletion, quantitative PCR) PMID:26264592
- clr4 (histone lysine H3-K9 methyltransferase (Suv39) Clr4): clr4delta (deletion, transcript expression level) PMID:24493644
